Set: BASOPHIL COUNT
Species: Homo sapiens
Database: Enrichr library GWAS Catalog 2025
Set type: genes mapped to variants associated with a trait
Resource: https://www.ebi.ac.uk/gwas

Genes (128):
- AAMP (angio associated migratory cell protein)
- ABCC1 (ATP binding cassette subfamily C member 1 (ABCC1 blood group))
- ACKR1 (atypical chemokine receptor 1 (Duffy blood group))
- ACVR2A (activin A receptor type 2A)
- ADAM9 (ADAM metallopeptidase domain 9)
- AFF1 (ALF transcription elongation factor 1)
- AFF2 (ALF transcription elongation factor 2)
- ANO1 (anoctamin 1)
- APBB1IP (amyloid beta precursor protein binding family B member 1 interacting protein)
- ARFRP1 (ARF related protein 1)
- ATF7 (activating transcription factor 7)
- BACH2 (BACH transcriptional regulator 2)
- BCL2 (BCL2 apoptosis regulator)
- BIN2 (bridging integrator 2)
- BLTP3A (bridge-like lipid transfer protein family member 3A)
- BPI (bactericidal permeability increasing protein)
- CCR3 (C-C motif chemokine receptor 3)
- CCT3 (chaperonin containing TCP1 subunit 3)
- CD33 (CD33 molecule)
- CD36 (CD36 molecule (CD36 blood group))
- CDK6 (cyclin dependent kinase 6)
- CDKN2A (cyclin dependent kinase inhibitor 2A)
- CEBPA (CCAAT enhancer binding protein alpha)
- CEBPD (CCAAT enhancer binding protein delta)
- CEBPE (CCAAT enhancer binding protein epsilon)
- CHORDC1 (cysteine and histidine rich domain containing 1)
- CHSY1 (chondroitin sulfate synthase 1)
- CKAP4 (cytoskeleton associated protein 4)
- CLC (Charcot-Leyden crystal galectin)
- CRBN (cereblon)
- CREB5 (cAMP responsive element binding protein 5)
- CSF3R (colony stimulating factor 3 receptor)
- CSNK1G1 (casein kinase 1 gamma 1)
- CTSB (cathepsin B)
- CXCR1 (C-X-C motif chemokine receptor 1)
- DEFA1B (defensin alpha 1B)
- DEFA3 (defensin alpha 3)
- DEFA4 (defensin alpha 4)
- DEFA5 (defensin alpha 5)
- DSTYK (dual serine/threonine and tyrosine protein kinase)
- DYRK1A (dual specificity tyrosine phosphorylation regulated kinase 1A)
- EIF4G3 (eukaryotic translation initiation factor 4 gamma 3)
- EPS15L1 (epidermal growth factor receptor pathway substrate 15 like 1)
- FAM53B (family with sequence similarity 53 member B)
- FCGR2A (Fc gamma receptor IIa)
- FCGR2B (Fc gamma receptor IIb)
- FCGR3A (Fc gamma receptor IIIa)
- FCGR3B (Fc gamma receptor IIIb)
- FCHO1 (FCH and mu domain containing endocytic adaptor 1)
- FGFR1OP2 (FGFR1 oncogene partner 2)
- FLT3 (fms related receptor tyrosine kinase 3)
- FUT6 (fucosyltransferase 6)
- GALC (galactosylceramidase)
- GANC (glucosidase alpha, neutral C)
- GATA2 (GATA binding protein 2)
- GLCCI1 (glucocorticoid induced 1)
- GLG1 (golgi glycoprotein 1)
- GMEB1 (glucocorticoid modulatory element binding protein 1)
- GMIP (GEM interacting protein)
- GSE1 (Gse1 coiled-coil protein)
- HDC (histidine decarboxylase)
- HELB (DNA helicase B)
- HELZ2 (helicase with zinc finger 2)
- HIP1 (huntingtin interacting protein 1)
- HLA-C (major histocompatibility complex, class I, C)
- HYAL3 (hyaluronidase 3)
- IFITM2 (interferon induced transmembrane protein 2)
- IKZF1 (IKAROS family zinc finger 1)
- IL5RA (interleukin 5 receptor subunit alpha)
- IQGAP1 (IQ motif containing GTPase activating protein 1)
- KCNJ15 (potassium inwardly rectifying channel subfamily J member 15)
- KIAA0930 (KIAA0930)
- KRI1 (KRI1 homolog)
- L3MBTL3 (L3MBTL histone methyl-lysine binding protein 3)
- LARP4B (La ribonucleoprotein 4B)
- LPO (lactoperoxidase)
- LTBR (lymphotoxin beta receptor)
- MARK4 (microtubule affinity regulating kinase 4)
- MCM4 (minichromosome maintenance complex component 4)
- MEAK7 (MTOR associated protein MEAK7)
- MEF2A (myocyte enhancer factor 2A)
- MPO (myeloperoxidase)
- MYB (MYB proto-oncogene, transcription factor)
- MYO1G (myosin IG)
- NAA30 (N-alpha-acetyltransferase 30, NatC catalytic subunit)
- NOL12 (nucleolar protein 12)
- NOL4L (nucleolar protein 4 like)
- NSMAF (neutral sphingomyelinase activation associated factor)
- P2RY2 (purinergic receptor P2Y2)
- PACC1 (proton activated chloride channel 1)
- PADI4 (peptidyl arginine deiminase 4)
- PAQR5 (progestin and adipoQ receptor family member 5)
- PIK3R2 (phosphoinositide-3-kinase regulatory subunit 2)
- PLAUR (plasminogen activator, urokinase receptor)
- PLCL2 (phospholipase C like 2)
- PLEK (pleckstrin)
- PRAM1 (PML-RARA regulated adaptor molecule 1)
- PRKAB1 (protein kinase AMP-activated non-catalytic subunit beta 1)
- PRTN3 (proteinase 3)
- PTPN1 (protein tyrosine phosphatase non-receptor type 1)
- RAB31 (RAB31, member RAS oncogene family)
- RAP1GAP2 (RAP1 GTPase activating protein 2)
- RASA2 (RAS p21 protein activator 2)
- RASGRP4 (RAS guanyl releasing protein 4)
- RCN1 (reticulocalbin 1)
- RTP2 (receptor transporter protein 2)
- RUNX1 (RUNX family transcription factor 1)
- SCD5 (stearoyl-CoA desaturase 5)
- SETD2 (SET domain containing 2, histone lysine methyltransferase)
- SH2B3 (SH2B adaptor protein 3)
- SLC15A4 (solute carrier family 15 member 4)
- SLC36A1 (solute carrier family 36 member 1)
- SLC9A4 (solute carrier family 9 member A4)
- SLCO5A1 (solute carrier organic anion transporter family member 5A1)
- SPRED2 (sprouty related EVH1 domain containing 2)
- SSBP4 (single stranded DNA binding protein 4)
- STIM1 (stromal interaction molecule 1)
- TENT5A (terminal nucleotidyltransferase 5A)
- TNFRSF10C (TNF receptor superfamily member 10c)
- TRIOBP (TRIO and F-actin binding protein)
- UBE2E3 (ubiquitin conjugating enzyme E2 E3)
- UMAD1 (UBAP1-MVB12-associated (UMA) domain containing 1)
- YWHAB (tyrosine 3-monooxygenase/tryptophan 5-monooxygenase activation protein beta)
- ZBTB16 (zinc finger and BTB domain containing 16)
- ZDHHC6 (zDHHC palmitoyltransferase 6)
- ZFPM1 (zinc finger protein, FOG family member 1)
- ZFPM2 (zinc finger protein, FOG family member 2)
- ZYX (zyxin)
